microRNA set: HSPB1
Species: Homo sapiens
Database: miEAA, NPInter mature

microRNAs (29):
hsa-miR-214-3p, hsa-miR-1290, hsa-miR-122-3p, hsa-miR-223-3p, hsa-miR-134-5p, hsa-miR-1288-3p, hsa-miR-761, hsa-miR-4259, hsa-miR-654-3p, hsa-miR-1193, hsa-miR-4253, hsa-miR-1976, hsa-miR-615-3p, hsa-miR-486-3p, hsa-miR-541-3p, hsa-miR-769-3p, hsa-miR-18a-3p, hsa-miR-635, hsa-miR-1301-3p, hsa-miR-885-3p, hsa-miR-1269a, hsa-miR-296-3p, hsa-miR-557, hsa-miR-3118, hsa-miR-608,
hsa-miR-4327, hsa-miR-4290, hsa-miR-3192-5p, hsa-miR-1909-3p
